Organism: Xenopus laevis
Source: Gene Ontology annotations
Aspect: biological process
Evidence codes: ISS sequence or structural similarity

Genes annotated directly (1):
- spef1.S (sperm flagellar 1 S homeolog): acts upstream of or within, ISS

GO term: axonemal central apparatus assembly
The aggregation, arrangement and bonding together of a set of components to form an axonemal central apparatus.
Identifier: GO:1904158
Synonyms: axonemal central apparatus formation
Parent terms: is a cellular component assembly; part of axoneme assembly
